Organism: Homo sapiens
Source: Harmonizome dataset GeneRIF Biological Term Annotations
Set type: biological term
Association: gene-biological term associations from literature-supported statements describing functions of genes
Measurement: association by literature curation

Genes (57):
ADRA2B, AGT, BEST1, CACNB2, CALR, CAVIN4, CFTR, CXADR, CYBB, DES, DSP, EPO, EPOR, FKBP1B, FMR1, GJA1, GJA5, GJB1, GJD3, HDAC3, HIF1A, HLA-B, HTR3A, KCNE1, KCNH2,
KCNK17, KCNQ1, LAMA2, LITAF, LMNA, MIR155, MPZ, NEFL, NKX2-5, NPPB, NRG1, ORAI1, PAK1, PKP2, PLAUR, POLG, PRKAA2, PRKAG2, PROX1, REN, RYR2, SCN10A, SCN5A, SLC14A1, STAT3,
TEAD4, TNF, TRPM4, TRPM5, TRPM7, UCP2, VEGFA

Gene list: conduction
